TUBD1
Homo sapiens, miEAA, miRTarBase mature

microRNAs (80):
hsa-miR-4284, hsa-miR-514a-5p, hsa-miR-182-5p, hsa-miR-3652, hsa-miR-23b-5p, hsa-miR-6829-3p, hsa-miR-4638-5p, hsa-miR-6890-3p, hsa-miR-6741-3p, hsa-miR-3135b, hsa-miR-96-5p, hsa-miR-504-3p, hsa-miR-4258, hsa-miR-8052, hsa-miR-365b-5p, hsa-miR-3199, hsa-miR-6773-3p, hsa-miR-6791-3p, hsa-miR-3529-5p, hsa-miR-1271-5p, hsa-miR-23a-5p, hsa-miR-380-3p, hsa-miR-1270, hsa-miR-215-3p, hsa-miR-4789-3p,
hsa-miR-6720-3p, hsa-miR-4634, hsa-miR-6778-3p, hsa-miR-6852-5p, hsa-miR-362-3p, hsa-miR-5693, hsa-miR-4524a-3p, hsa-miR-1307-3p, hsa-miR-376a-2-5p, hsa-miR-598-3p, hsa-miR-4485-5p, hsa-miR-122-5p, hsa-miR-379-3p, hsa-miR-620, hsa-miR-1281, hsa-miR-139-3p, hsa-miR-5698, hsa-miR-1276, hsa-miR-7150, hsa-miR-4650-3p, hsa-miR-379-5p, hsa-miR-2054, hsa-miR-4714-5p, hsa-miR-550a-3p, hsa-miR-550b-3p,
hsa-miR-603, hsa-miR-4740-3p, hsa-miR-6499-3p, hsa-miR-939-3p, hsa-miR-4430, hsa-miR-2276-3p, hsa-miR-3664-5p, hsa-miR-4438, hsa-miR-660-3p, hsa-miR-4495, hsa-miR-4531, hsa-miR-1343-3p, hsa-miR-5681a, hsa-miR-190a-3p, hsa-miR-1304-3p, hsa-miR-200c-5p, hsa-miR-329-3p, hsa-miR-26b-5p, hsa-miR-4451, hsa-miR-6783-3p, hsa-miR-411-3p, hsa-miR-143-5p, hsa-miR-6715b-5p, hsa-miR-365a-5p, hsa-miR-3941,
hsa-miR-8485, hsa-miR-4269, hsa-miR-7151-3p, hsa-miR-5011-5p, hsa-miR-6879-3p
